# Rac protein signal transduction (GO:0016601)

Organism: Homo sapiens
Source: miEAA, GO Annotations indirect mature

microRNAs (535):
hsa-let-7a-2-3p hsa-let-7b-5p hsa-let-7e-5p hsa-let-7g-3p hsa-miR-1-3p hsa-miR-100-5p hsa-miR-101-3p hsa-miR-101-5p hsa-miR-105-5p hsa-miR-106a-5p hsa-miR-106b-5p hsa-miR-10a-5p hsa-miR-10b-5p hsa-miR-1178-3p hsa-miR-1178-5p hsa-miR-1179 hsa-miR-1193 hsa-miR-1200 hsa-miR-1207-5p hsa-miR-122-5p hsa-miR-1224-3p hsa-miR-1224-5p hsa-miR-1226-3p hsa-miR-122b-3p hsa-miR-1233-5p
hsa-miR-1236-3p hsa-miR-124-3p hsa-miR-1247-3p hsa-miR-1260a hsa-miR-1260b hsa-miR-1266-3p hsa-miR-1273h-3p hsa-miR-1273h-5p hsa-miR-1276 hsa-miR-1277-5p hsa-miR-128-3p hsa-miR-1281 hsa-miR-1285-3p hsa-miR-129-5p hsa-miR-1292-5p hsa-miR-1293 hsa-miR-1296-5p hsa-miR-1304-3p hsa-miR-1305 hsa-miR-130b-5p hsa-miR-132-3p hsa-miR-1321 hsa-miR-1323 hsa-miR-1324 hsa-miR-134-3p
hsa-miR-1343-3p hsa-miR-1343-5p hsa-miR-136-5p hsa-miR-141-3p hsa-miR-142-3p hsa-miR-142-5p hsa-miR-143-3p hsa-miR-144-3p hsa-miR-146a-5p hsa-miR-147a hsa-miR-149-3p hsa-miR-149-5p hsa-miR-155-5p hsa-miR-15a-5p hsa-miR-15b-5p hsa-miR-16-1-3p hsa-miR-16-5p hsa-miR-17-5p hsa-miR-181a-5p hsa-miR-181b-5p hsa-miR-181c-5p hsa-miR-181d-5p hsa-miR-182-5p hsa-miR-183-3p hsa-miR-185-5p
hsa-miR-186-3p hsa-miR-18b-3p hsa-miR-18b-5p hsa-miR-190a-3p hsa-miR-1910-3p hsa-miR-1915-5p hsa-miR-192-3p hsa-miR-192-5p hsa-miR-193a-3p hsa-miR-193b-3p hsa-miR-194-5p hsa-miR-195-5p hsa-miR-196a-3p hsa-miR-1972 hsa-miR-200b-3p hsa-miR-200c-3p hsa-miR-206 hsa-miR-20a-3p hsa-miR-20a-5p hsa-miR-20b-5p hsa-miR-21-3p hsa-miR-21-5p hsa-miR-211-3p hsa-miR-2110 hsa-miR-2115-3p
hsa-miR-215-5p hsa-miR-216b-5p hsa-miR-219b-3p hsa-miR-22-3p hsa-miR-221-3p hsa-miR-222-3p hsa-miR-223-5p hsa-miR-224-5p hsa-miR-23a-5p hsa-miR-23b-5p hsa-miR-24-1-5p hsa-miR-24-2-5p hsa-miR-24-3p hsa-miR-25-5p hsa-miR-2681-5p hsa-miR-2682-5p hsa-miR-26b-5p hsa-miR-27a-3p hsa-miR-27b-3p hsa-miR-2909 hsa-miR-297 hsa-miR-29a-5p hsa-miR-29c-3p hsa-miR-300 hsa-miR-302a-3p
hsa-miR-302b-3p hsa-miR-302c-3p hsa-miR-302d-3p hsa-miR-302e hsa-miR-302f hsa-miR-3074-5p hsa-miR-30a-5p hsa-miR-30b-3p hsa-miR-30c-1-3p hsa-miR-30c-2-3p hsa-miR-30c-5p hsa-miR-31-3p hsa-miR-31-5p hsa-miR-3122 hsa-miR-3127-5p hsa-miR-3129-3p hsa-miR-3150a-3p hsa-miR-3152-5p hsa-miR-3155a hsa-miR-3155b hsa-miR-3157-3p hsa-miR-3161 hsa-miR-3163 hsa-miR-3165 hsa-miR-3166
hsa-miR-3175 hsa-miR-3177-5p hsa-miR-3183 hsa-miR-3187-3p hsa-miR-3187-5p hsa-miR-3190-5p hsa-miR-3191-5p hsa-miR-3192-3p hsa-miR-3194-5p hsa-miR-320a-3p hsa-miR-329-3p hsa-miR-330-3p hsa-miR-331-3p hsa-miR-335-3p hsa-miR-335-5p hsa-miR-338-5p hsa-miR-33a-3p hsa-miR-342-3p hsa-miR-34b-5p hsa-miR-34c-3p hsa-miR-3529-5p hsa-miR-361-5p hsa-miR-3612 hsa-miR-3613-3p hsa-miR-3614-5p
hsa-miR-3622a-5p hsa-miR-3622b-5p hsa-miR-363-5p hsa-miR-3652 hsa-miR-3658 hsa-miR-365a-3p hsa-miR-365b-3p hsa-miR-3662 hsa-miR-3665 hsa-miR-367-5p hsa-miR-3675-3p hsa-miR-3686 hsa-miR-3689a-3p hsa-miR-3689b-3p hsa-miR-3689c hsa-miR-3689d hsa-miR-369-3p hsa-miR-370-3p hsa-miR-371a-5p hsa-miR-371b-5p hsa-miR-372-3p hsa-miR-372-5p hsa-miR-373-3p hsa-miR-373-5p hsa-miR-374a-3p
hsa-miR-374a-5p hsa-miR-374b-5p hsa-miR-374c-5p hsa-miR-375-3p hsa-miR-377-5p hsa-miR-379-5p hsa-miR-381-3p hsa-miR-381-5p hsa-miR-383-3p hsa-miR-383-5p hsa-miR-3911 hsa-miR-3913-3p hsa-miR-3913-5p hsa-miR-3920 hsa-miR-3924 hsa-miR-3934-3p hsa-miR-3934-5p hsa-miR-3937 hsa-miR-3976 hsa-miR-411-5p hsa-miR-424-5p hsa-miR-425-3p hsa-miR-4252 hsa-miR-4258 hsa-miR-4260
hsa-miR-4262 hsa-miR-4267 hsa-miR-4270 hsa-miR-4284 hsa-miR-429 hsa-miR-4302 hsa-miR-4306 hsa-miR-4307 hsa-miR-4308 hsa-miR-4311 hsa-miR-432-3p hsa-miR-4324 hsa-miR-433-3p hsa-miR-4423-3p hsa-miR-4424 hsa-miR-4430 hsa-miR-4434 hsa-miR-4436b-3p hsa-miR-4438 hsa-miR-4441 hsa-miR-4446-3p hsa-miR-4451 hsa-miR-4455 hsa-miR-4464 hsa-miR-4471
hsa-miR-4483 hsa-miR-4485-5p hsa-miR-449c-5p hsa-miR-450a-1-3p hsa-miR-450a-2-3p hsa-miR-4510 hsa-miR-4516 hsa-miR-451b hsa-miR-452-5p hsa-miR-4524b-3p hsa-miR-4529-5p hsa-miR-4531 hsa-miR-4534 hsa-miR-4537 hsa-miR-455-3p hsa-miR-4632-5p hsa-miR-4644 hsa-miR-4648 hsa-miR-4650-3p hsa-miR-4650-5p hsa-miR-4654 hsa-miR-4659a-3p hsa-miR-4659b-3p hsa-miR-4676-3p hsa-miR-4684-5p
hsa-miR-4687-5p hsa-miR-4694-3p hsa-miR-4694-5p hsa-miR-4708-3p hsa-miR-4708-5p hsa-miR-4713-5p hsa-miR-4720-3p hsa-miR-4723-3p hsa-miR-4723-5p hsa-miR-4724-5p hsa-miR-4728-5p hsa-miR-4731-5p hsa-miR-4732-3p hsa-miR-4736 hsa-miR-4739 hsa-miR-4753-3p hsa-miR-4756-5p hsa-miR-4761-3p hsa-miR-4762-3p hsa-miR-4763-3p hsa-miR-4768-5p hsa-miR-4769-5p hsa-miR-4770 hsa-miR-4771 hsa-miR-4772-5p
hsa-miR-4774-3p hsa-miR-4775 hsa-miR-4778-3p hsa-miR-4793-3p hsa-miR-4797-5p hsa-miR-483-3p hsa-miR-484 hsa-miR-489-3p hsa-miR-497-5p hsa-miR-498-5p hsa-miR-5011-5p hsa-miR-502-5p hsa-miR-508-5p hsa-miR-5089-5p hsa-miR-5093 hsa-miR-511-3p hsa-miR-512-3p hsa-miR-5189-5p hsa-miR-519d-3p hsa-miR-520a-3p hsa-miR-520b-3p hsa-miR-520c-3p hsa-miR-520d-3p hsa-miR-520e-3p hsa-miR-526b-3p
hsa-miR-532-3p hsa-miR-542-3p hsa-miR-543 hsa-miR-544a hsa-miR-544b hsa-miR-548a-3p hsa-miR-548aa hsa-miR-548ap-3p hsa-miR-548ar-3p hsa-miR-548as-3p hsa-miR-548at-3p hsa-miR-548ay-3p hsa-miR-548az-3p hsa-miR-548c-3p hsa-miR-548e-3p hsa-miR-548e-5p hsa-miR-548f-3p hsa-miR-548o-3p hsa-miR-548t-3p hsa-miR-552-5p hsa-miR-5572 hsa-miR-5580-3p hsa-miR-5582-3p hsa-miR-5582-5p hsa-miR-5583-5p
hsa-miR-5587-5p hsa-miR-5589-5p hsa-miR-567 hsa-miR-568 hsa-miR-5681b hsa-miR-5692b hsa-miR-5692c hsa-miR-5694 hsa-miR-5698 hsa-miR-570-3p hsa-miR-5700 hsa-miR-5701 hsa-miR-5703 hsa-miR-574-3p hsa-miR-574-5p hsa-miR-576-5p hsa-miR-582-5p hsa-miR-583 hsa-miR-586 hsa-miR-589-3p hsa-miR-590-3p hsa-miR-593-3p hsa-miR-599 hsa-miR-606 hsa-miR-607
hsa-miR-6081 hsa-miR-6083 hsa-miR-6086 hsa-miR-6088 hsa-miR-6089 hsa-miR-612 hsa-miR-6124 hsa-miR-6127 hsa-miR-6128 hsa-miR-6129 hsa-miR-613 hsa-miR-6130 hsa-miR-6133 hsa-miR-6134 hsa-miR-615-3p hsa-miR-616-5p hsa-miR-619-5p hsa-miR-620 hsa-miR-624-3p hsa-miR-629-3p hsa-miR-644a hsa-miR-6499-3p hsa-miR-650 hsa-miR-6500-3p hsa-miR-6504-3p
hsa-miR-6505-5p hsa-miR-6506-5p hsa-miR-651-3p hsa-miR-6511a-5p hsa-miR-6512-3p hsa-miR-6513-3p hsa-miR-6513-5p hsa-miR-6516-5p hsa-miR-652-3p hsa-miR-655-3p hsa-miR-655-5p hsa-miR-657 hsa-miR-658 hsa-miR-660-3p hsa-miR-661 hsa-miR-665 hsa-miR-6719-3p hsa-miR-6720-5p hsa-miR-6728-3p hsa-miR-6731-5p hsa-miR-6735-5p hsa-miR-6736-3p hsa-miR-6740-3p hsa-miR-6742-3p hsa-miR-6745
hsa-miR-6748-5p hsa-miR-6751-3p hsa-miR-6754-5p hsa-miR-6756-5p hsa-miR-6758-5p hsa-miR-6762-3p hsa-miR-6763-5p hsa-miR-6766-5p hsa-miR-6769a-3p hsa-miR-6769a-5p hsa-miR-6769b-3p hsa-miR-6769b-5p hsa-miR-6771-3p hsa-miR-6778-5p hsa-miR-6779-5p hsa-miR-6780a-5p hsa-miR-6783-3p hsa-miR-6785-5p hsa-miR-6786-3p hsa-miR-6788-5p hsa-miR-6791-3p hsa-miR-6793-3p hsa-miR-6795-5p hsa-miR-6796-3p hsa-miR-6799-5p
hsa-miR-6801-3p hsa-miR-6802-5p hsa-miR-6808-5p hsa-miR-6809-3p hsa-miR-6810-3p hsa-miR-6810-5p hsa-miR-6815-5p hsa-miR-6818-3p hsa-miR-6819-3p hsa-miR-6825-5p hsa-miR-6826-3p hsa-miR-6826-5p hsa-miR-6828-5p hsa-miR-6829-3p hsa-miR-6829-5p hsa-miR-6832-5p hsa-miR-6833-3p hsa-miR-6838-5p hsa-miR-6840-3p hsa-miR-6841-3p hsa-miR-6847-5p hsa-miR-6849-3p hsa-miR-6851-5p hsa-miR-6852-5p hsa-miR-6856-5p
hsa-miR-6857-5p hsa-miR-6860 hsa-miR-6865-5p hsa-miR-6867-3p hsa-miR-6867-5p hsa-miR-6870-5p hsa-miR-6871-5p hsa-miR-6875-3p hsa-miR-6877-3p hsa-miR-6878-5p hsa-miR-6879-3p hsa-miR-6879-5p hsa-miR-6880-5p hsa-miR-6883-5p hsa-miR-6887-5p hsa-miR-6890-3p hsa-miR-6893-3p hsa-miR-6893-5p hsa-miR-6895-3p hsa-miR-7-5p hsa-miR-7106-3p hsa-miR-7106-5p hsa-miR-7108-3p hsa-miR-7111-5p hsa-miR-7150
hsa-miR-7151-3p hsa-miR-7152-5p hsa-miR-744-5p hsa-miR-766-3p hsa-miR-766-5p hsa-miR-769-3p hsa-miR-7703 hsa-miR-7843-5p hsa-miR-7847-3p hsa-miR-7853-5p hsa-miR-8059 hsa-miR-8069 hsa-miR-8075 hsa-miR-8082 hsa-miR-8084 hsa-miR-8085 hsa-miR-873-5p hsa-miR-885-5p hsa-miR-887-5p hsa-miR-888-5p hsa-miR-892a hsa-miR-892b hsa-miR-892c-3p hsa-miR-892c-5p hsa-miR-922
hsa-miR-93-3p hsa-miR-93-5p hsa-miR-939-3p hsa-miR-939-5p hsa-miR-940 hsa-miR-942-5p hsa-miR-95-5p hsa-miR-9500 hsa-miR-99a-3p hsa-miR-99b-3p
